# Gemcitabine Action Pathway

Organism: Mus musculus
Source: SMPDB, Enrichment Map gene sets
Note: members projected from human orthologs

Genes (13):
- Cmpk1 (cytidine/uridine monophosphate kinase 1)
- Ctps1 (cytidine 5'-triphosphate synthase 1)
- Dck (deoxycytidine kinase)
- Dctd (dCMP deaminase)
- Nme1 (NME/NM23 nucleoside diphosphate kinase 1)
- Nt5c (5',3'-nucleotidase, cytosolic)
- Rrm1 (ribonucleotide reductase M1)
- Rrm2 (ribonucleotide reductase M2)
- Rrm2b (ribonucleotide reductase M2 B (TP53 inducible))
- Slc28a1 (solute carrier family 28 (sodium-coupled nucleoside transporter), member 1)
- Slc28a3 (solute carrier family 28 (sodium-coupled nucleoside transporter), member 3)
- Slc29a1 (solute carrier family 29 (nucleoside transporters), member 1)
- Tyms (thymidylate synthase)

Identifier: SMP0000446
